Organism: Sus scrofa
Source: Gene Ontology annotations
Aspect: biological process
Evidence codes: IEA electronic annotation; ISS sequence or structural similarity

Genes annotated directly (3):
- PKD1 (polycystin 1, transient receptor potential channel interacting): involved in, IEA
- POU3F3 (POU class 3 homeobox 3): involved in, IEA; ISS
- UMOD (uromodulin): involved in, IEA

GO term: metanephric ascending thin limb development
The process whose specific outcome is the progression of a metanephric ascending thin limb over time, from its formation to the mature structure. The metanephric ascending thin limb is a segment of a nephron tubule in the metanephros lying in the inner medulla that is permeable to ions but not to water and has a simple epithelium; active transepithelial solute transport is absent.
Identifier: GO:0072218
Parent terms: is a ascending thin limb development; is a metanephric nephron tubule development; part of metanephric loop of Henle development
